Organism: Mus musculus
Source: miEAA, miRWalk GO mature

microRNAs (13):
mmu-miR-106b-5p, mmu-miR-124-3p, mmu-miR-137-3p, mmu-miR-145a-5p, mmu-miR-146a-5p, mmu-miR-153-3p, mmu-miR-17-5p, mmu-miR-190a-5p, mmu-miR-20a-5p, mmu-miR-30e-5p, mmu-miR-34a-5p, mmu-miR-363-3p, mmu-miR-9-5p

microRNA set: GO0045662 negative regulation of myoblast differentiation
